cerebroretinal microangiopathy with calcifications and cysts 1
Homo sapiens, GenCC gene-disease validity submissions

Identifier: MONDO:0024564

Genes (1):
- CTC1 (CST telomere replication complex component 1): strong (autosomal recessive, Ambry Genetics); strong (autosomal recessive, Labcorp Genetics (formerly Invitae)) PMID:22267198 PMID:22387016; definitive (autosomal recessive, G2P) PMID:22267198 PMID:22387016; definitive (autosomal recessive, ClinGen) PMID:22267198 PMID:22387016
